Organism: Homo sapiens
Source: Enrichr library Rummagene transcription factors
Set type: gene sets mined from supplementary tables of open-access papers
Resource: https://rummagene.com/

Genes (231):
ABI3BP, ACAN, ACTG1, ACTN4, ADAM9, AEBP1, AHNAK, ALB, ALDH1A1, ALDOA, ANPEP, ANXA2, ANXA2P2, ANXA5, APOE, APP, ATP5F1A, B2M, BGN, BMP1, C1R, C1S, CALD1, CALR, CCDC80,
CCN1, CCN2, CD109, CD248, CDH11, CDH2, CEMIP, CFB, CFH, CFL1, CHAD, CHI3L1, CILP, CKM, CLIC1, CLSTN1, CLU, COL11A1, COL14A1, COL2A1, COL4A2, COL5A1, COL6A1, COL6A2, COL6A3,
COL7A1, COMP, COTL1, CRLF1, CTHRC1, CTSB, CTSD, CTSL, CTSV, CXCL12, DCN, DSP, ECM1, EDIL3, EEF2, EFEMP1, EFEMP2, EMILIN1, ENO1, ENO3, FAM3C, FASN, FBLN1, FBN1, FGA,
FGB, FGG, FLNA, FN1, FNDC1, FSCN1, FSTL1, GALNT1, GALNT5, GANAB, GAPDH, GAS6, GDI2, GGH, GLUD1, GLUD2, GNB4, GOLM1, GPI, H2BC13, HPX, HSP90AA1, HSP90AA4P, HSP90AB1, HSP90AB3P,
HSP90B1, HSP90B2P, HSPA5, HSPD1, HSPE1, HSPG2, HTRA1, IGFBP7, IL6, ITIH1, KRT1, KRT16, KRT17, KRT2, KRT5, KRT77, KRT78, KRT9, LAMA1, LAMB1, LAMB2, LAMC1, LASP1, LBP, LDHA,
LDHB, LGALS1, LGALS7, LGALS7B, LMNA, LOXL2, LTBP1, LTBP2, LUM, MAN1A1, MANBA, MDH1, MDH2, MMP1, MMP13, MMP2, MMP3, MSN, MXRA8, MYH9, MYL6, MYO7B, NID1, NID2, NUCB1,
NUCB2, NUCLEOLIN, OGN, OLFML3, P4HB, PDIA3, PDIA4, PDIA6, PFN1, PGK1, PKM, PLEC, PLG, POSTN, PPIB, PRDX1, PRDX2, PRG4, PROS1, PRSS1, PRSS2, PRSS23, PRSS3, PRSS3P2, PSAP,
PTK7, PXDN, QSOX1, RCN1, RPL7A, RPLP0, RPLP0P6, RPSA, RPSA2, RRBP1, S100A11, S100A6, S100A8, SBSN, SEMA7A, SEMG1, SEMG2, SERPINA1, SERPINE1, SERPINE2, SERPING1, SERPINH1, SFN, SMOC1, SPOCK1,
SPON2, SRGN, SRPX, SRPX2, STC2, TAGLN, TAGLN2, TGFB2, TGFBI, THBS1, THBS2, TIMP1, TKT, TNC, TPI1, TPM3, TPM4, TPP1, TTN, TUBA1C, TUBB, TXNDC5, UBA52, VASN, VCAM1,
VCAN, VCL, VIM, YWHAE, YWHAQ, YWHAZ

Gene list: PMC7789679-13287 2020 2062 MOESM3 ESM.docx-2-Supplementary Table 3 MSC Secretome Following Degenerative CM Stimulation MSC
Study: PMC7789679
